GO term: regulation of auxin mediated signaling pathway
Species: Arabidopsis thaliana
Database: Gene Ontology annotations
Description: Any process that modulates the rate, frequency or extent of auxin mediated signaling pathway. Auxin mediated signaling pathway is the series of molecular signals generated in response to detection of auxin.
Identifier: GO:0010928
Synonyms: regulation of auxin mediated signalling pathway
Parent terms: is a regulation of signal transduction
Regulates: regulates auxin-activated signaling pathway
Child terms with annotated genes: auxin export across the plasma membrane (34); positive regulation of auxin mediated signaling pathway (9); negative regulation of auxin mediated signaling pathway (3)
Aspect: biological process
Evidence codes: IBA biological aspect of ancestor; IDA direct assay; IEA electronic annotation; IEP expression pattern; IMP mutant phenotype

Genes annotated directly (23):
- SPK1 (guanyl-nucleotide exchange factors;GTPase binding;GTP binding protein): involved in, IMP PMID:22683260
- PIL6 (phytochrome interacting factor 3-like 6): acts upstream of or within, IDA PMID:22536829
- AT4G37900 (hypothetical protein (duplicated DUF1399)): involved in, IMP PMID:25653657
- AT4G35987 (S-adenosyl-L-methionine-dependent methyltransferases superfamily protein): involved in, IMP PMID:24285794
- RAC3 (RAC-like 3): involved in, IMP PMID:22683260
- TWD1 (FKBP-type peptidyl-prolyl cis-trans isomerase family protein): acts upstream of or within, IMP PMID:35512423
- ELO1 (Paxneb protein-like protein): involved in, IMP PMID:20080602
- SCI1 (splicing regulatory glutamine/lysine-rich-like protein): involved in, IMP PMID:22301969; IBA
- AT3G46110 (UPSTREAM OF FLC-like protein (DUF966)): involved in, IMP PMID:31207460
- LCR (Galactose oxidase/kelch repeat superfamily protein): acts upstream of or within, IMP PMID:22619471
- AT2G35050 (kinase superfamily with octicosapeptide/Phox/Bem1p domain-containing protein): involved in, IMP PMID:38128538; IEA
- ABO1 (IKI3 family protein): involved in, IMP PMID:20080602
- RNL (RNAligase): involved in, IMP PMID:25892242
- ABP1 (endoplasmic reticulum auxin binding protein 1): involved in, IMP PMID:38128538
- AT1G79570 (kinase superfamily with octicosapeptide/Phox/Bem1p domain-containing protein): involved in, IMP PMID:38128538; IEA
- ELO3 (radical SAM domain-containing protein / GCN5-related N-acetyltransferase (GNAT) family protein): involved in, IMP PMID:20080602
- TMK1 (transmembrane kinase 1): involved in, IMP PMID:38128538; IBA
- ABCB19 (ATP binding cassette subfamily B19): acts upstream of or within, IMP PMID:35512423
- RRTF1 (redox responsive transcription factor 1): acts upstream of or within, IEP PMID:29686365
- ABCB1 (ATP binding cassette subfamily B1): acts upstream of or within, IMP PMID:35512423
- CLE45 (CLAVATA3/ESR-RELATED 45): involved in, IMP PMID:25049386
- PEN3: involved in, IMP PMID:19648296
- PIF4 (phytochrome interacting factor 4): acts upstream of or within, IDA PMID:22536829

Genes annotated directly: involved in, IEA (5):
- AT1G16270 (kinase superfamily with octicosapeptide/Phox/Bem1p domain-containing protein)
- AT3G46920 (kinase superfamily with octicosapeptide/Phox/Bem1p domain-containing protein)
- AT3G24715 (kinase superfamily with octicosapeptide/Phox/Bem1p domain-containing protein)
- AT1G04700 (PB1 domain-containing protein tyrosine kinase)
- AT5G57610 (kinase superfamily with octicosapeptide/Phox/Bem1p domain-containing protein)

Further genes annotated to more specific terms (43):
ABCB11, ABCB12, ABCB13, ABCB20, ABCB21, ABCB3, ABCB4, ABCB5, ABCB6, ABCB7, ABCB9, ABCG37, AT1G01335, AT1G54200, AT1G69160, AT1G71090, AT2G17500, AT2G44830, AT3G13980, AT3G42800, AT5G01990, AT5G12050, AT5G65980, BRX, EIR1,
EMB2766, GLIP2, MUM4, MYB73, MYB77, MYBR1, PIN1, PIN3, PIN4, PIN5, PIN6, PIN7, PIN8, RGTB1, RHM1, RHM3, TOR, WAT1
